Organism: Rattus norvegicus
Source: Alliance of Genome Resources disease annotations
Evidence codes: IDA direct assay; IEA electronic annotation

Associated genes (12):
- Scgb1a1 (secretoglobin family 1A member 1): marker via orthology, IEA based on SCGB1A1 (Hsa)
- Adam8 (ADAM metallopeptidase domain 8): marker via orthology, IEA based on ADAM8 (Hsa)
- Il5 (interleukin 5): marker via orthology, IEA based on IL5 (Hsa)
- Ighe (immunoglobulin heavy constant epsilon): marker via orthology, IEA based on IGHE (Hsa)
- Cxcl9 (C-X-C motif chemokine ligand 9): marker via orthology, IEA based on CXCL9 (Hsa)
- Ccl17 (C-C motif chemokine ligand 17): marker via orthology, IEA based on CCL17 (Hsa)
- Ccl12 (C-C motif chemokine ligand 12): marker via orthology, IEA based on CCL2 (Hsa)
- Cxcl10 (C-X-C motif chemokine ligand 10): marker via orthology, IEA based on CXCL10 (Hsa)
- Ccl2 (C-C motif chemokine ligand 2): marker via orthology, IEA based on CCL2 (Hsa)
- Ptgdr2 (prostaglandin D2 receptor 2): implicated, IDA PMID:15590767
- Il10 (interleukin 10): marker via orthology, IEA based on IL10 (Hsa)
- Il1rn (interleukin 1 receptor antagonist): marker via orthology, IEA based on IL1RN (Hsa)

Disease: pulmonary eosinophilia
A hypereosinophilic syndrome characterized by the accumulation of eosinophils in the lungs.
Identifier: DOID:9498
Synonyms: eosinophilic pneumonia; pulmonary eosinophilias; simple pulmonary eosinophilia; tropical eosinophilic pneumonia
Parent terms: is a lung disease; is a hypereosinophilic syndrome
